# Other ILD-related CVD-co-morbidities OTHER ILD CVD COMORB

Organism: Homo sapiens
Source: Enrichr library UK Biobank GWAS v1
Set type: genes mapped to variants associated with a trait
Resource: https://www.ukbiobank.ac.uk/tag/gwas/

Genes (21):
- ADARB2 (adenosine deaminase RNA specific B2 (inactive))
- DGKZ (diacylglycerol kinase zeta)
- DLK1 (delta like non-canonical Notch ligand 1)
- F11 (coagulation factor XI)
- FGG (fibrinogen gamma chain)
- FOLH1 (folate hydrolase 1)
- LRP4 (LDL receptor related protein 4)
- LRRC55 (leucine rich repeat containing 55)
- MADD (MAP kinase activating death domain)
- OR4A47 (olfactory receptor family 4 subfamily A member 47)
- OR4C12 (olfactory receptor family 4 subfamily C member 12)
- OR4C13 (olfactory receptor family 4 subfamily C member 13)
- OR4C46 (olfactory receptor family 4 subfamily C member 46)
- OR4X1 (olfactory receptor family 4 subfamily X member 1)
- PROCR (protein C receptor)
- PTPRJ (protein tyrosine phosphatase receptor type J)
- SLC19A2 (solute carrier family 19 member 2)
- SLC44A2 (solute carrier family 44 member 2 (CTL2 blood group))
- SURF6 (surfeit 6)
- TRIM48 (tripartite motif containing 48)
- TSPAN15 (tetraspanin 15)
